NOL9
Homo sapiens, miEAA, miRTarBase mature

microRNAs (93):
hsa-miR-302c-3p, hsa-miR-4258, hsa-miR-520d-3p, hsa-miR-520a-3p, hsa-miR-4650-5p, hsa-miR-3689c, hsa-miR-9-3p, hsa-miR-3192-5p, hsa-miR-6749-3p, hsa-miR-3159, hsa-miR-6883-5p, hsa-miR-6778-3p, hsa-miR-6849-3p, hsa-miR-766-3p, hsa-miR-372-3p, hsa-miR-4755-3p, hsa-miR-4778-3p, hsa-miR-192-5p, hsa-miR-383-3p, hsa-miR-24-3p, hsa-miR-548aa, hsa-miR-4728-5p, hsa-miR-5088-3p, hsa-miR-520e-3p, hsa-miR-186-3p,
hsa-miR-548t-3p, hsa-miR-4659b-3p, hsa-miR-744-5p, hsa-miR-6504-3p, hsa-miR-1273h-5p, hsa-miR-4772-5p, hsa-miR-212-5p, hsa-miR-6779-5p, hsa-miR-483-3p, hsa-miR-3127-3p, hsa-miR-4659a-3p, hsa-miR-942-5p, hsa-miR-1972, hsa-miR-7106-5p, hsa-miR-548ap-3p, hsa-miR-149-3p, hsa-miR-938, hsa-miR-4684-5p, hsa-miR-302e, hsa-miR-30b-3p, hsa-miR-490-3p, hsa-miR-6785-5p, hsa-miR-4793-3p, hsa-miR-6771-3p, hsa-miR-4537,
hsa-miR-7108-3p, hsa-miR-7703, hsa-miR-4252, hsa-miR-302a-3p, hsa-miR-6756-3p, hsa-miR-3689b-3p, hsa-miR-4799-5p, hsa-miR-5693, hsa-miR-3689a-3p, hsa-miR-302b-3p, hsa-miR-302a-5p, hsa-miR-520h, hsa-miR-3190-5p, hsa-miR-6499-5p, hsa-miR-6512-3p, hsa-miR-520g-3p, hsa-miR-4284, hsa-miR-510-3p, hsa-miR-495-5p, hsa-miR-31-5p, hsa-miR-548s, hsa-miR-3926, hsa-miR-4717-5p, hsa-miR-520b-3p, hsa-miR-6720-5p,
hsa-miR-365a-3p, hsa-miR-6780a-5p, hsa-miR-6890-3p, hsa-miR-520c-3p, hsa-miR-6886-3p, hsa-miR-215-5p, hsa-miR-373-3p, hsa-miR-455-3p, hsa-miR-302d-3p, hsa-miR-508-5p, hsa-miR-7851-3p, hsa-miR-6799-5p, hsa-miR-365b-3p, hsa-miR-1295a, hsa-miR-30a-5p, hsa-miR-7151-3p, hsa-miR-3178, hsa-miR-150-5p
